# signal transduction by p53 class mediator

Organism: Danio rerio
Source: Gene Ontology annotations
Aspect: biological process
Evidence codes: IEA electronic annotation

An intracellular signaling process that is induced by the cell cycle regulator phosphoprotein p53 or an equivalent protein.

Genes annotated directly (1):
- cdkn1a (cyclin dependent kinase inhibitor 1A): involved in, IEA

Further genes annotated to more specific terms (15):
- bag6l (BCL2 associated athanogene 6, like)
- ppp1r13bb (protein phosphatase 1, regulatory subunit 13Bb)
- usp10 (ubiquitin specific peptidase 10)
- tp53 (tumor protein p53)
- jmy (junction mediating and regulatory protein, p53 cofactor)
- phlda3 (pleckstrin homology-like domain, family A, member 3)
- xrcc5 (X-ray repair complementing 5)
- batf (basic leucine zipper ATF-like transcription factor)
- rps6kal (ribosomal protein S6 kinase a, like)
- si:dkey-29h14.10 (si:dkey-29h14.10)
- e2f7 (E2F transcription factor 7)
- znf385b (zinc finger protein 385B)
- tmem109 (transmembrane protein 109)
- ppp1r13ba (protein phosphatase 1, regulatory subunit 13Ba)
- tp53bp2b (tumor protein p53 binding protein, 2b)

Identifier: GO:0072331
Parent terms: is a intracellular signal transduction
Child terms with annotated genes: DNA damage response, signal transduction by p53 class mediator (6); intrinsic apoptotic signaling pathway by p53 class mediator (10)
